Organism: Mus musculus
Source: miEAA, GO Annotations indirect mature

microRNAs (12):
mmu-let-7b-5p mmu-miR-129-5p mmu-miR-129b-5p mmu-miR-149-5p mmu-miR-19b-3p mmu-miR-26a-5p mmu-miR-301b-3p mmu-miR-324-3p mmu-miR-6951-3p mmu-miR-7116-3p mmu-miR-7b-5p mmu-miR-9-5p

microRNA set: negative regulation of Notch signaling pathway involved in somitogenesis (GO:1902367)
